# LINC00374

Organism: Homo sapiens
Source: Enrichr library lncHUB lncRNA Co-Expression
Set type: genes whose expression correlates most with the named gene across public RNA-seq samples
Resource: https://amp.pharm.mssm.edu/lnchub/

Genes (100):
- OR2G3 (olfactory receptor family 2 subfamily G member 3)
- BOLA2-SMG1P6 (BOLA2-SMG1P6 readthrough)
- OR12D3 (olfactory receptor family 12 subfamily D member 3)
- GARIN3 (golgi associated RAB2 interactor family member 3)
- SNRPD1 (small nuclear ribonucleoprotein D1 polypeptide)
- TMPRSS12 (transmembrane serine protease 12)
- ELOB (elongin B)
- TMA7 (translation machinery associated 7 homolog)
- RPS15 (ribosomal protein S15)
- SLIRP (SRA stem-loop interacting RNA binding protein)
- OR1A2 (olfactory receptor family 1 subfamily A member 2)
- GSTT4 (glutathione S-transferase theta 4)
- OR2B3 (olfactory receptor family 2 subfamily B member 3)
- SNRPF (small nuclear ribonucleoprotein polypeptide F)
- ATP5F1D (ATP synthase F1 subunit delta)
- OR6S1 (olfactory receptor family 6 subfamily S member 1)
- GEMIN6 (gem nuclear organelle associated protein 6)
- CCDC192 (coiled-coil domain containing 192)
- MICOS10 (mitochondrial contact site and cristae organizing system subunit 10)
- ADAM30 (ADAM metallopeptidase domain 30)
- DEFB116 (defensin beta 116)
- FAM174C (family with sequence similarity 174 member C)
- TMEM238 (transmembrane protein 238)
- ANKRD30BL (ankyrin repeat domain 30B like)
- CCT8L2 (chaperonin containing TCP1 subunit 8 like 2)
- OR1A1 (olfactory receptor family 1 subfamily A member 1)
- RP9 (RP9 pre-mRNA splicing factor)
- RPL38 (ribosomal protein L38)
- DPP10 (dipeptidyl peptidase like 10)
- RNASEK (ribonuclease K)
- OR6Q1 (olfactory receptor family 6 subfamily Q member 1)
- KRTCAP2 (keratinocyte associated protein 2)
- SPATA33 (spermatogenesis associated 33)
- FSCN3 (fascin actin-bundling protein 3)
- BCL7C (BAF chromatin remodeling complex subunit BCL7C)
- C11orf98 (chromosome 11 open reading frame 98)
- NDUFAF8 (NADH:ubiquinone oxidoreductase complex assembly factor 8)
- CIMIP2A (ciliary microtubule inner protein 2A)
- ZIM3 (zinc finger imprinted 3)
- OR4D5 (olfactory receptor family 4 subfamily D member 5)
- C1orf50 (chromosome 1 open reading frame 50)
- OR51V1 (olfactory receptor family 51 subfamily V member 1)
- KRTAP4-16 (keratin associated protein 4-16)
- TSLIG1 (tRNA splicing ligase complex subunit 1)
- PPIA (peptidylprolyl isomerase A)
- SLC36A3 (solute carrier family 36 member 3)
- MRPL52 (mitochondrial ribosomal protein L52)
- SMIM36 (small integral membrane protein 36)
- OR4K5 (olfactory receptor family 4 subfamily K member 5)
- DEFA5 (defensin alpha 5)
- EME1 (essential meiotic structure-specific endonuclease 1)
- FASTK (Fas activated serine/threonine kinase)
- OR4K14 (olfactory receptor family 4 subfamily K member 14)
- STIM2 (stromal interaction molecule 2)
- OR9Q1 (olfactory receptor family 9 subfamily Q member 1)
- POLR2J (RNA polymerase II subunit J)
- RPS27A (ribosomal protein S27a)
- FGF4 (fibroblast growth factor 4)
- OR10W1 (olfactory receptor family 10 subfamily W member 1)
- COPS9 (COP9 signalosome subunit 9)
- EMC6 (ER membrane protein complex subunit 6)
- ATP5MK (ATP synthase membrane subunit k)
- TMEM160 (transmembrane protein 160)
- LRTM3 (leucine rich repeat transmembrane protein 3)
- CCDC73 (coiled-coil domain containing 73)
- BBLN (bublin coiled coil protein)
- LDHAL6A (lactate dehydrogenase A like 6A)
- ZNF593 (zinc finger protein 593)
- LBHD1 (LBH domain containing 1)
- NOC4L (nucleolar complex associated 4 homolog)
- CCDC175 (coiled-coil domain containing 175)
- STRIP1 (striatin interacting protein 1)
- CNPY1 (canopy FGF signaling regulator 1)
- OR6C65 (olfactory receptor family 6 subfamily C member 65)
- PRAMEF18 (PRAME family member 18)
- ADAT3 (adenosine deaminase tRNA specific 3)
- DEFA6 (defensin alpha 6)
- KRTAP27-1 (keratin associated protein 27-1)
- EXD1 (exonuclease 3'-5' domain containing 1)
- OR10G3 (olfactory receptor family 10 subfamily G member 3)
- OR6C75 (olfactory receptor family 6 subfamily C member 75)
- ATP5MJ (ATP synthase membrane subunit j)
- OR4C5 (olfactory receptor family 4 subfamily C member 5)
- DKK1 (dickkopf Wnt signaling pathway inhibitor 1)
- DNLZ (DNL-type zinc finger)
- OR5AC2 (olfactory receptor family 5 subfamily AC member 2)
- RPL39 (ribosomal protein L39)
- TRIR (telomerase RNA component interacting RNase)
- ATP5MF (ATP synthase membrane subunit f)
- PET100 (PET100 cytochrome c oxidase chaperone)
- MGAT4D (MGAT4 family member D)
- C22orf15 (chromosome 22 open reading frame 15)
- UQCR11 (ubiquinol-cytochrome c reductase, complex III subunit XI)
- TERB1 (telomere repeat binding bouquet formation protein 1)
- MCMDC2 (minichromosome maintenance domain containing 2)
- CCDC85B (coiled-coil domain containing 85B)
- NDUFA3 (NADH:ubiquinone oxidoreductase subunit A3)
- CBLL2 (Cbl proto-oncogene like 2)
- PGP (phosphoglycolate phosphatase)
- TOMM20L (translocase of outer mitochondrial membrane 20 like)
